AIDS related complex
Homo sapiens, DisGeNET, all sources

UMLS: C0001857
Class: Disease or Syndrome

Score 0.1 to 0.3 (1):
VPS33B

Score below 0.1, mostly text-mined (99):
OGG1, NOL3, CRYAA, GSTM1, GSTT1, TP53, WRN, BLM, C3, CASP8, ERCC2, GC, GSTP1, HSF4, MTHFR, TNF, XRCC1, SIRT1, VIPAS39, SLCO6A1, GSTK1, PARP1, JAG1, APEX1, APP,
ATM, BCL2, CD34, CDH13, COL11A2, CRK, MAPK14, DNMT1, E2F3, EFNA5, EPHA2, EPHA1, ERCC6, F3, GABPA, GJA8, GPX1, GPX3, GPX4, GSTM3, HLA-A, IL1B, IL4R, IL6, KISS1,
KLC1, LIG4, LOXL1, LPA, LSS, MGMT, MMP9, MPO, NEDD9, NFE2L2, NFKB1, SLC11A2, SERPINA1, MAPK1, TAC3, TDG, TGFB1, KLF10, VEGFA, EZR, XPC, AIMP2, ABCB11, PDLIM7, KL,
GRAP2, KEAP1, TXNRD2, AHSA1, ARC, TDRD7, RNF19A, POLDIP2, HPGDS, MED15, RTEL1, SCYL1, ZNF350, MAP1LC3B, IL38, PLCD3, NEIL2, SLC16A12, MIR150, MIR21, MIR221, MIR29A, MIR34A, MIR3912
